microRNA set: regulation of embryonic development (GO:0045995)
Species: Homo sapiens
Database: miEAA, GO Annotations indirect mature

microRNAs (693):
hsa-let-7a-3p, hsa-let-7a-5p, hsa-let-7b-3p, hsa-let-7b-5p, hsa-let-7c-3p, hsa-let-7e-5p, hsa-let-7f-1-3p, hsa-let-7f-2-3p, hsa-miR-1-3p, hsa-miR-1-5p, hsa-miR-100-5p, hsa-miR-101-3p, hsa-miR-103a-3p, hsa-miR-106a-5p, hsa-miR-106b-5p, hsa-miR-107, hsa-miR-1183, hsa-miR-1185-1-3p, hsa-miR-1185-2-3p, hsa-miR-1206, hsa-miR-1208, hsa-miR-122-5p, hsa-miR-1226-3p, hsa-miR-1229-3p, hsa-miR-1236-3p,
hsa-miR-1237-5p, hsa-miR-1238-5p, hsa-miR-124-3p, hsa-miR-1247-3p, hsa-miR-1250-3p, hsa-miR-1252-3p, hsa-miR-125a-5p, hsa-miR-125b-2-3p, hsa-miR-125b-5p, hsa-miR-127-5p, hsa-miR-1273h-5p, hsa-miR-1277-5p, hsa-miR-1279, hsa-miR-128-1-5p, hsa-miR-128-2-5p, hsa-miR-128-3p, hsa-miR-1281, hsa-miR-1287-5p, hsa-miR-129-5p, hsa-miR-1295b-3p, hsa-miR-1299, hsa-miR-1301-3p, hsa-miR-1304-3p, hsa-miR-1305, hsa-miR-130a-3p,
hsa-miR-130b-3p, hsa-miR-1322, hsa-miR-1323, hsa-miR-134-5p, hsa-miR-135a-3p, hsa-miR-136-5p, hsa-miR-137-3p, hsa-miR-138-1-3p, hsa-miR-139-3p, hsa-miR-140-3p, hsa-miR-140-5p, hsa-miR-141-5p, hsa-miR-142-3p, hsa-miR-142-5p, hsa-miR-143-5p, hsa-miR-144-3p, hsa-miR-1468-3p, hsa-miR-148a-3p, hsa-miR-148b-3p, hsa-miR-149-3p, hsa-miR-149-5p, hsa-miR-151a-5p, hsa-miR-152-3p, hsa-miR-153-5p, hsa-miR-154-3p,
hsa-miR-155-5p, hsa-miR-15a-5p, hsa-miR-15b-5p, hsa-miR-16-5p, hsa-miR-17-5p, hsa-miR-181a-5p, hsa-miR-181b-5p, hsa-miR-181c-3p, hsa-miR-181c-5p, hsa-miR-181d-5p, hsa-miR-1827, hsa-miR-183-5p, hsa-miR-186-3p, hsa-miR-186-5p, hsa-miR-188-5p, hsa-miR-18a-3p, hsa-miR-18a-5p, hsa-miR-1908-5p, hsa-miR-1909-5p, hsa-miR-190a-3p, hsa-miR-1915-3p, hsa-miR-192-5p, hsa-miR-193a-3p, hsa-miR-193b-3p, hsa-miR-195-5p,
hsa-miR-197-3p, hsa-miR-1976, hsa-miR-19a-3p, hsa-miR-19b-3p, hsa-miR-200a-5p, hsa-miR-200b-3p, hsa-miR-200b-5p, hsa-miR-200c-3p, hsa-miR-202-5p, hsa-miR-203a-3p, hsa-miR-204-3p, hsa-miR-204-5p, hsa-miR-205-5p, hsa-miR-2053, hsa-miR-206, hsa-miR-208a-5p, hsa-miR-208b-5p, hsa-miR-20a-3p, hsa-miR-20a-5p, hsa-miR-20b-5p, hsa-miR-21-5p, hsa-miR-210-3p, hsa-miR-211-5p, hsa-miR-2113, hsa-miR-2114-5p,
hsa-miR-2115-3p, hsa-miR-2115-5p, hsa-miR-215-3p, hsa-miR-215-5p, hsa-miR-216a-5p, hsa-miR-218-5p, hsa-miR-219a-1-3p, hsa-miR-219a-2-3p, hsa-miR-219b-3p, hsa-miR-221-3p, hsa-miR-222-3p, hsa-miR-2276-3p, hsa-miR-2277-3p, hsa-miR-2278, hsa-miR-24-1-5p, hsa-miR-24-2-5p, hsa-miR-24-3p, hsa-miR-2467-5p, hsa-miR-25-3p, hsa-miR-25-5p, hsa-miR-2681-5p, hsa-miR-26a-5p, hsa-miR-26b-5p, hsa-miR-27a-3p, hsa-miR-27b-3p,
hsa-miR-27b-5p, hsa-miR-29a-3p, hsa-miR-29b-3p, hsa-miR-29c-3p, hsa-miR-301a-3p, hsa-miR-301a-5p, hsa-miR-301b-3p, hsa-miR-301b-5p, hsa-miR-302a-3p, hsa-miR-302b-3p, hsa-miR-302c-3p, hsa-miR-302c-5p, hsa-miR-302d-3p, hsa-miR-302e, hsa-miR-302f, hsa-miR-30a-5p, hsa-miR-30b-3p, hsa-miR-30b-5p, hsa-miR-30c-1-3p, hsa-miR-30c-2-3p, hsa-miR-30c-5p, hsa-miR-30e-5p, hsa-miR-31-5p, hsa-miR-3117-3p, hsa-miR-3118,
hsa-miR-3119, hsa-miR-3120-3p, hsa-miR-3121-3p, hsa-miR-3121-5p, hsa-miR-3122, hsa-miR-3123, hsa-miR-3127-3p, hsa-miR-3133, hsa-miR-3135b, hsa-miR-3136-5p, hsa-miR-3137, hsa-miR-3145-3p, hsa-miR-3149, hsa-miR-3153, hsa-miR-3155a, hsa-miR-3155b, hsa-miR-3161, hsa-miR-3164, hsa-miR-3165, hsa-miR-3169, hsa-miR-3176, hsa-miR-3177-5p, hsa-miR-3180-5p, hsa-miR-3182, hsa-miR-3185,
hsa-miR-3189-5p, hsa-miR-3192-5p, hsa-miR-3194-3p, hsa-miR-3195, hsa-miR-32-5p, hsa-miR-320a-3p, hsa-miR-323a-3p, hsa-miR-323b-3p, hsa-miR-324-3p, hsa-miR-331-3p, hsa-miR-335-3p, hsa-miR-335-5p, hsa-miR-337-3p, hsa-miR-338-5p, hsa-miR-340-5p, hsa-miR-342-3p, hsa-miR-345-5p, hsa-miR-34a-5p, hsa-miR-34b-3p, hsa-miR-34c-5p, hsa-miR-3529-3p, hsa-miR-3613-3p, hsa-miR-3613-5p, hsa-miR-3616-5p, hsa-miR-3617-5p,
hsa-miR-363-5p, hsa-miR-3646, hsa-miR-3651, hsa-miR-3652, hsa-miR-3657, hsa-miR-3658, hsa-miR-3660, hsa-miR-3662, hsa-miR-3664-3p, hsa-miR-3664-5p, hsa-miR-3665, hsa-miR-3666, hsa-miR-3671, hsa-miR-3675-3p, hsa-miR-3679-3p, hsa-miR-3680-3p, hsa-miR-3689a-3p, hsa-miR-3689b-3p, hsa-miR-3689c, hsa-miR-369-3p, hsa-miR-3692-3p, hsa-miR-372-3p, hsa-miR-373-3p, hsa-miR-374b-3p, hsa-miR-375-3p,
hsa-miR-378a-3p, hsa-miR-378a-5p, hsa-miR-378b, hsa-miR-378c, hsa-miR-378d, hsa-miR-378e, hsa-miR-378f, hsa-miR-378h, hsa-miR-378i, hsa-miR-382-3p, hsa-miR-384, hsa-miR-3909, hsa-miR-3910, hsa-miR-3913-5p, hsa-miR-3919, hsa-miR-3922-3p, hsa-miR-3929, hsa-miR-3936, hsa-miR-3941, hsa-miR-3942-5p, hsa-miR-3944-5p, hsa-miR-3976, hsa-miR-409-5p, hsa-miR-410-3p, hsa-miR-411-5p,
hsa-miR-421, hsa-miR-422a, hsa-miR-424-5p, hsa-miR-4256, hsa-miR-4258, hsa-miR-4259, hsa-miR-4274, hsa-miR-4275, hsa-miR-4279, hsa-miR-429, hsa-miR-4294, hsa-miR-4295, hsa-miR-431-5p, hsa-miR-4310, hsa-miR-4311, hsa-miR-4314, hsa-miR-4317, hsa-miR-4325, hsa-miR-4327, hsa-miR-4422, hsa-miR-4423-5p, hsa-miR-4425, hsa-miR-4426, hsa-miR-4430, hsa-miR-4433a-3p,
hsa-miR-4436b-5p, hsa-miR-4438, hsa-miR-4439, hsa-miR-4446-5p, hsa-miR-4457, hsa-miR-4468, hsa-miR-4478, hsa-miR-4482-3p, hsa-miR-4484, hsa-miR-4485-5p, hsa-miR-4495, hsa-miR-4496, hsa-miR-4503, hsa-miR-450a-1-3p, hsa-miR-450b-5p, hsa-miR-4511, hsa-miR-4513, hsa-miR-451a, hsa-miR-452-5p, hsa-miR-4522, hsa-miR-4526, hsa-miR-4529-5p, hsa-miR-454-3p, hsa-miR-454-5p, hsa-miR-455-3p,
hsa-miR-4635, hsa-miR-4638-3p, hsa-miR-4643, hsa-miR-4646-5p, hsa-miR-4647, hsa-miR-4649-3p, hsa-miR-4651, hsa-miR-4658, hsa-miR-4659a-3p, hsa-miR-4659b-3p, hsa-miR-466, hsa-miR-4660, hsa-miR-4662a-5p, hsa-miR-4662b, hsa-miR-4666b, hsa-miR-4668-5p, hsa-miR-4669, hsa-miR-4670-3p, hsa-miR-4672, hsa-miR-4676-3p, hsa-miR-4683, hsa-miR-4684-5p, hsa-miR-4686, hsa-miR-4691-5p, hsa-miR-4693-3p,
hsa-miR-4695-3p, hsa-miR-4695-5p, hsa-miR-4703-5p, hsa-miR-4704-3p, hsa-miR-4707-3p, hsa-miR-4709-3p, hsa-miR-4711-3p, hsa-miR-4712-3p, hsa-miR-4714-5p, hsa-miR-4715-5p, hsa-miR-4716-5p, hsa-miR-4722-3p, hsa-miR-4722-5p, hsa-miR-4726-3p, hsa-miR-4727-5p, hsa-miR-4728-5p, hsa-miR-4729, hsa-miR-4735-5p, hsa-miR-4738-5p, hsa-miR-4747-3p, hsa-miR-4750-3p, hsa-miR-4753-3p, hsa-miR-4755-5p, hsa-miR-4758-3p, hsa-miR-4758-5p,
hsa-miR-4759, hsa-miR-4760-3p, hsa-miR-4768-3p, hsa-miR-4768-5p, hsa-miR-4769-3p, hsa-miR-4772-3p, hsa-miR-4775, hsa-miR-4778-5p, hsa-miR-4781-3p, hsa-miR-4782-5p, hsa-miR-4789-3p, hsa-miR-4789-5p, hsa-miR-4793-5p, hsa-miR-4795-3p, hsa-miR-4799-5p, hsa-miR-484, hsa-miR-485-3p, hsa-miR-485-5p, hsa-miR-487a-3p, hsa-miR-487a-5p, hsa-miR-487b-5p, hsa-miR-488-5p, hsa-miR-491-3p, hsa-miR-493-5p, hsa-miR-494-3p,
hsa-miR-495-3p, hsa-miR-497-3p, hsa-miR-497-5p, hsa-miR-499a-3p, hsa-miR-499b-3p, hsa-miR-5001-3p, hsa-miR-5003-3p, hsa-miR-5006-3p, hsa-miR-5007-3p, hsa-miR-5008-5p, hsa-miR-500b-3p, hsa-miR-501-5p, hsa-miR-5010-3p, hsa-miR-5011-3p, hsa-miR-5011-5p, hsa-miR-504-3p, hsa-miR-5047, hsa-miR-507, hsa-miR-508-3p, hsa-miR-510-3p, hsa-miR-510-5p, hsa-miR-511-5p, hsa-miR-512-5p, hsa-miR-513a-5p, hsa-miR-513b-3p,
hsa-miR-513b-5p, hsa-miR-513c-5p, hsa-miR-514a-5p, hsa-miR-515-5p, hsa-miR-516b-5p, hsa-miR-518a-5p, hsa-miR-5196-3p, hsa-miR-519a-3p, hsa-miR-519b-3p, hsa-miR-519c-3p, hsa-miR-519d-3p, hsa-miR-519e-5p, hsa-miR-520a-3p, hsa-miR-520a-5p, hsa-miR-520b-3p, hsa-miR-520c-3p, hsa-miR-520d-3p, hsa-miR-520d-5p, hsa-miR-520e-3p, hsa-miR-520g-3p, hsa-miR-520h, hsa-miR-524-5p, hsa-miR-525-5p, hsa-miR-526b-3p, hsa-miR-527,
hsa-miR-539-3p, hsa-miR-539-5p, hsa-miR-541-3p, hsa-miR-541-5p, hsa-miR-543, hsa-miR-544a, hsa-miR-548a-5p, hsa-miR-548aa, hsa-miR-548ab, hsa-miR-548ac, hsa-miR-548ad-5p, hsa-miR-548ae-5p, hsa-miR-548aj-5p, hsa-miR-548ak, hsa-miR-548am-5p, hsa-miR-548an, hsa-miR-548ao-5p, hsa-miR-548ap-3p, hsa-miR-548ap-5p, hsa-miR-548aq-5p, hsa-miR-548ar-5p, hsa-miR-548as-3p, hsa-miR-548as-5p, hsa-miR-548at-3p, hsa-miR-548at-5p,
hsa-miR-548au-5p, hsa-miR-548aw, hsa-miR-548ax, hsa-miR-548ay-3p, hsa-miR-548ay-5p, hsa-miR-548az-5p, hsa-miR-548b-5p, hsa-miR-548bb-3p, hsa-miR-548bb-5p, hsa-miR-548c-3p, hsa-miR-548c-5p, hsa-miR-548d-3p, hsa-miR-548d-5p, hsa-miR-548f-5p, hsa-miR-548g-5p, hsa-miR-548h-3p, hsa-miR-548h-5p, hsa-miR-548i, hsa-miR-548j-5p, hsa-miR-548n, hsa-miR-548o-3p, hsa-miR-548o-5p, hsa-miR-548t-3p, hsa-miR-548t-5p, hsa-miR-548w,
hsa-miR-548x-5p, hsa-miR-548y, hsa-miR-548z, hsa-miR-552-5p, hsa-miR-556-3p, hsa-miR-556-5p, hsa-miR-557, hsa-miR-5571-3p, hsa-miR-5571-5p, hsa-miR-5579-5p, hsa-miR-5580-3p, hsa-miR-5581-3p, hsa-miR-5582-3p, hsa-miR-5582-5p, hsa-miR-5584-5p, hsa-miR-5585-5p, hsa-miR-5588-3p, hsa-miR-559, hsa-miR-5590-3p, hsa-miR-564, hsa-miR-568, hsa-miR-5682, hsa-miR-5683, hsa-miR-5688, hsa-miR-5689,
hsa-miR-5690, hsa-miR-5693, hsa-miR-5695, hsa-miR-5696, hsa-miR-5698, hsa-miR-5699-5p, hsa-miR-5701, hsa-miR-5706, hsa-miR-571, hsa-miR-573, hsa-miR-576-3p, hsa-miR-579-3p, hsa-miR-582-3p, hsa-miR-582-5p, hsa-miR-585-5p, hsa-miR-586, hsa-miR-590-3p, hsa-miR-599, hsa-miR-604, hsa-miR-6071, hsa-miR-6079, hsa-miR-608, hsa-miR-6089, hsa-miR-615-3p, hsa-miR-616-3p,
hsa-miR-619-5p, hsa-miR-623, hsa-miR-629-3p, hsa-miR-630, hsa-miR-641, hsa-miR-647, hsa-miR-6499-3p, hsa-miR-6501-3p, hsa-miR-6501-5p, hsa-miR-6504-3p, hsa-miR-6506-5p, hsa-miR-6507-5p, hsa-miR-6509-3p, hsa-miR-651-3p, hsa-miR-6512-5p, hsa-miR-6513-5p, hsa-miR-6515-3p, hsa-miR-6516-5p, hsa-miR-654-5p, hsa-miR-657, hsa-miR-663a, hsa-miR-664a-3p, hsa-miR-664b-3p, hsa-miR-665, hsa-miR-671-5p,
hsa-miR-6721-5p, hsa-miR-6722-5p, hsa-miR-6727-3p, hsa-miR-6731-5p, hsa-miR-6733-5p, hsa-miR-6736-3p, hsa-miR-6739-5p, hsa-miR-6745, hsa-miR-6747-3p, hsa-miR-6750-5p, hsa-miR-6756-3p, hsa-miR-6756-5p, hsa-miR-6757-5p, hsa-miR-6760-3p, hsa-miR-6762-3p, hsa-miR-6764-5p, hsa-miR-6766-5p, hsa-miR-6768-3p, hsa-miR-6771-3p, hsa-miR-6773-3p, hsa-miR-6777-5p, hsa-miR-6778-3p, hsa-miR-6779-5p, hsa-miR-6780a-3p, hsa-miR-6780a-5p,
hsa-miR-6782-5p, hsa-miR-6785-5p, hsa-miR-6787-3p, hsa-miR-6787-5p, hsa-miR-6788-5p, hsa-miR-6789-3p, hsa-miR-6790-5p, hsa-miR-6791-3p, hsa-miR-6792-3p, hsa-miR-6793-3p, hsa-miR-6796-3p, hsa-miR-6799-5p, hsa-miR-6808-3p, hsa-miR-6809-3p, hsa-miR-6817-3p, hsa-miR-6817-5p, hsa-miR-6820-3p, hsa-miR-6822-5p, hsa-miR-6825-5p, hsa-miR-6828-3p, hsa-miR-6828-5p, hsa-miR-6829-3p, hsa-miR-6830-3p, hsa-miR-6832-3p, hsa-miR-6832-5p,
hsa-miR-6833-3p, hsa-miR-6835-3p, hsa-miR-6836-3p, hsa-miR-6838-5p, hsa-miR-6840-3p, hsa-miR-6840-5p, hsa-miR-6842-3p, hsa-miR-6852-3p, hsa-miR-6855-3p, hsa-miR-6857-3p, hsa-miR-6865-3p, hsa-miR-6866-3p, hsa-miR-6870-3p, hsa-miR-6872-3p, hsa-miR-6873-3p, hsa-miR-6875-3p, hsa-miR-6878-5p, hsa-miR-6879-3p, hsa-miR-6883-3p, hsa-miR-6883-5p, hsa-miR-6884-5p, hsa-miR-6888-5p, hsa-miR-6889-5p, hsa-miR-6890-3p, hsa-miR-7-5p,
hsa-miR-7106-5p, hsa-miR-7108-3p, hsa-miR-7110-3p, hsa-miR-7111-3p, hsa-miR-7112-5p, hsa-miR-7151-3p, hsa-miR-7153-3p, hsa-miR-7157-5p, hsa-miR-7158-5p, hsa-miR-7159-3p, hsa-miR-7160-5p, hsa-miR-744-3p, hsa-miR-744-5p, hsa-miR-758-3p, hsa-miR-760, hsa-miR-767-3p, hsa-miR-769-3p, hsa-miR-7703, hsa-miR-7975, hsa-miR-8066, hsa-miR-8080, hsa-miR-8083, hsa-miR-8084, hsa-miR-8085, hsa-miR-8087,
hsa-miR-873-3p, hsa-miR-887-5p, hsa-miR-888-3p, hsa-miR-891a-3p, hsa-miR-892a, hsa-miR-892b, hsa-miR-892c-3p, hsa-miR-9-3p, hsa-miR-924, hsa-miR-92a-3p, hsa-miR-92b-3p, hsa-miR-93-5p, hsa-miR-935, hsa-miR-942-5p, hsa-miR-943, hsa-miR-95-5p, hsa-miR-9500, hsa-miR-98-3p
